positive regulation of cell migration involved in sprouting angiogenesis
Rattus norvegicus, Gene Ontology annotations

Any process that increases the frequency, rate or extent of cell migration involved in sprouting angiogenesis. Cell migration involved in sprouting angiogenesis is the orderly movement of endothelial cells into the extracellular matrix in order to form new blood vessels contributing to the process of sprouting angiogenesis.

Identifier: GO:0090050
Parent terms: is a positive regulation of blood vessel endothelial cell migration; is a regulation of cell migration involved in sprouting angiogenesis
Regulates: positively regulates cell migration involved in sprouting angiogenesis
Aspect: biological process
Evidence codes: IBA biological aspect of ancestor; IDA direct assay; IEA electronic annotation; IMP mutant phenotype; ISO sequence orthology; ISS sequence or structural similarity

Genes annotated directly (7):
- Mir150 (microRNA 150): involved in, IDA (occurs in adult endothelial progenitor cell) PMID:24438945
- Srpx2 (sushi-repeat-containing protein, X-linked 2): involved in, ISS; IBA; IEA; ISO
- Fgf2 (fibroblast growth factor 2): involved in, ISS; IEA; ISO
- Nus1 (NUS1 dehydrodolichyl diphosphate synthase subunit): acts upstream of, ISO
- Ptgs2 (prostaglandin-endoperoxide synthase 2): involved in, IMP PMID:9630216
- Cib1 (calcium and integrin binding 1): involved in, ISS; ISO
- Mir126b (microRNA 126b): involved in, IDA (results in movement of adult endothelial progenitor cell) PMID:25652288

Genes annotated directly: involved in, ISO (30):
- Akt3 (AKT serine/threonine kinase 3)
- Anxa1 (annexin A1)
- Fgfbp1 (fibroblast growth factor binding protein 1)
- Foxc2 (forkhead box C2)
- Grem1 (gremlin 1, DAN family BMP antagonist)
- Hdac7 (histone deacetylase 7)
- Hdac9 (histone deacetylase 9)
- Hmox1 (heme oxygenase 1)
- Jcad (junctional cadherin 5 associated)
- Kdr (kinase insert domain receptor)
- Mir101-2 (microRNA 101-2)
- Mir101a (microRNA 101a)
- Mir10a (microRNA 10a)
- Mir10b (microRNA 10b)
- Mir126a (microRNA 126a)
- Mir132 (microRNA 132)
- Mir146a (microRNA 146a)
- Mir23a (microRNA 23a)
- Mir27a (microRNA 27a)
- Mir27b (microRNA 27b)
- Mir296 (microRNA 296)
- Mir31 (microRNA 31)
- Mir487b (microRNA 487b)
- Mirlet7f-1 (microRNA let7f-1)
- Mirlet7f-1os (microRNA let7f-1, opposite strand)
- Mirlet7f2 (microRNA let-7f-2)
- Pik3c2a (phosphatidylinositol-4-phosphate 3-kinase, catalytic subunit type 2 alpha)
- Plk2 (polo-like kinase 2)
- Rhoj (ras homolog family member J)
- Vegfa (vascular endothelial growth factor A)

Genes annotated directly: involved in, IEA; ISO (4):
- Nrp1 (neuropilin 1)
- Tgfbr3 (transforming growth factor beta receptor 3)
- Abl1 (ABL proto-oncogene 1, non-receptor tyrosine kinase)
- Gata2 (GATA binding protein 2)
